# Becker

Organism: Homo sapiens
Source: Harmonizome dataset GDSC Cell Line Gene Expression Profiles
Set type: cell line
Association: gene-cell line associations by differential expression of gene across cell lines
Measurement: gene expression by microarray

High expression (94):
SCARA3 TNXB SH3BGRL3 STAM2 COL15A1 DOK5 HEBP2 SGCB ADCY9 UBN1 MMP3 SHISAL1 SAG BDKRB1 SLC6A9 KCNB1 TESK1 SYNGR3 TOR1A EN1 ATMIN ARL2BP KCTD9 SLC16A2 MED8
DEXI PAPPA2 SLC22A4 AGA PGRMC2 CCPG1 PCSK1 SEMA3D PLPPR4 TMEM127 AMMECR1 TK2 STAC MBD5 CACNG4 NOMO2 FOXF1 TNS1 PITX1 CYP39A1 MORC4 ACTC1 SH3BGR GOSR2 CUEDC1
RNF11 MEGF6 STEAP3 ATP8B2 PARVA AVEN PGPEP1 SLC31A1 TMEM43 SYNC LARP6 DAP TOR1B P3H1 SERPINC1 TRIOBP EDF1 RABGEF1 RNH1 GTF2IRD1 ZZEF1 LPP STC1 GLI2 DYNLT3
BDKRB2 COPS8 MAP1LC3B SNED1 SCG5 ANKRD11 MBNL3 DLX2 PEA15 KANK2 ANGPTL2 FAM89B MAGEH1 HSPA13 CHI3L1 STUB1 PFN2 MN1 NFIC

Low expression (414):
GIGYF2, MSR1, SPTBN2, MGAT4C, PMFBP1, USP29, FLJ21369, THBS4, RPL23, HSD17B7, STXBP5L, FAM234B, SOX14, AMELX, MCM3, RPL27, DOCK5, APOB, RPS20, B3GNT2, CD6, CNTN5, APOC3, KCNJ16, CHRNA3,
GRAMD1C, RAD51B, ACOXL, PPFIBP2, TPSD1, HNRNPC, HSD3B1, PLSCR2, TESK2, SLC29A2, LRRK1, CDC45, EMID1, AKAP6, NMT1, TBX1, CYP3A5, PLS1, CCKBR, PLEKHA5, DHX8, ALOX15B, POLR3G, MCF2L, EGFL6,
RLN2, NAP1L1, PARP8, RUNX3, EHF, NEK9, NUDT13, PSMD3, TNFSF15, POLD1, ATXN2, CLCN1, LYPLA1, PPAT, ALDH3B2, CYBB, PRM1, MED1, ATP8A1, APOC1, CRTAC1, VRK2, FAF1, RAG1, ITGAX,
KRR1, RPS29, MYH7B, CDK2, PTPN3, CDKN2C, THAP3, HOXD1, NUP37, GABRD, PDPN, DPY19L1P1, YTHDF3, CD8B, KCNK10, MMP8, SEMG2, STARD3, LSM2, N4BP2L1, DARS1, DEF6, INA, LETMD1, COLEC10,
RPL5, BCAN, KLHL28, FLJ11292, BHMT2, SENP7, HMHB1, TMEM97, MCTP2, ATP5MC3, C4BPA, TPD52, MRE11, OSGEP, SLCO1C1, SLC25A5, NCR1, LY6D, CCT3, AKR1D1, HLA-DOA, RNF32, PDLIM3, BECN1, KIR2DL5A,
CLCNKB, MIA, CLSPN, GPATCH8, NR6A1, ADAM7, FBN2, OR1A1, ERCC3, C2CD5, ELAVL4, GRM1, SLC37A1, HMGCS1, WNT1, GTF2E1, PRMT2, LRBA, MSMO1, EZH1, PSME3, GRIK4, SERPINB10, SLC29A1, FGD6,
DNA2, CAPN7, FAABTP, ACVR2B, DLG2, CPA1, PTPRT, ACTA1, BAZ2A, RIBC2, PRIM1, LBR, RGS6, DGKE, MLX, SCNN1G, H3C11, TCL1A, CDK12, SCGN, RFPL1S, CASC3, OR10H2, CDC5L, NAALAD2,
SMG7-AS1, POU3F4, AARSD1, APOA2, TMPO, TNFRSF11A, GABRA4, NBR2, DNASE2B, SLC16A5, RPS3, PON1, COL10A1, TTYH1, DNAI7, NEFM, DDO, RCVRN, MDM2, DMP1, GCN1, PTCH2, ACBD4, SOHLH2, VRK1,
DBF4B, FCN2, TEX12, SLC37A4, GDAP1, GRIA3, ZNF695, CETP, NXPE4, MAST1, ACAP1, THUMPD2, MERTK, GDF9, SYN2, ATP11A, COA3, FCN1, ELOA2, TMUB2, BRCA1, COASY, FABP1, MKS1, GPR37L1,
VSX1, DNAJC7, TIMELESS, BMPER, PKN2, GZMA, PCSK6, DUSP2, MED24, SPO11, OPRD1, LMO3, ST8SIA3, ABCA6, PARP2, MDFI, SSTR4, TENM2, CPB2, N4BP3, PRTN3, ENOSF1, PKNOX2, B3GNT4, JCHAIN,
CD37, EED, CRYGA, KL, NKIRAS2, CKM, FGF3, METTL17, CCR6, FXYD1, PRAME, CD160, CHEK1, KIR2DS3, SPMAP2, RPS10, TAAR3P, KCNV2, GAP43, H2AC15, RPS24, OR7E24, EPN3, PSMC3IP, PLK4,
GMNN, SLC26A1, GTF2H4, SLC27A5, LILRA6, EGF, SERGEF, ARMC1, LDB3, TREM1, CACNA1I, SIGIRR, GABRG3, ZNRF4, C8A, SORT1, PPP2R2B, CST5, RPS18, SUSD5, CEACAM6, CRX, DTX3, MPZL2, RPIA,
LARP4B, PLA1A, LCP1, PITPNM3, CHD7, HOXB2, AGER, MYO1B, OR7A5, PSCA, ACLY, MCM6, LTA4H, AVPR2, MASP1, KLHL1, FKBP1B, PPP2R3B, EDA, RPS7, SCAF4, CYBA, RFXAP, INSL5, REN,
RBP3, CSN1S1, CD93, CHGA, TBC1D22B, CXCL1, AHSG, CD244, GNAT2, MCM3AP, FAM117A, IL1RAPL2, GPM6A, RNF43, METTL3, UBQLN3, NXF2, WNT4, ADRA2B, CALB1, DSC3, LSM6, ITGAL, FAAH, KDM4D,
COL9A1, GPHN, PDSS1, CRNN, SIRPG, DHCR7, LPCAT3, MYBPC1, TSHB, H4C2, MYCL, APOBEC3A, MAP3K10, CHD8, PLEKHB1, L2HGDH, RHOT1, CPB1, NACA2, C7, MRPL15, CHAD, BMX, BMPR1B, GUCY1B2,
PRKN, ACOX2, CPSF1, SLC5A4, NTSR2, CYP4F11, RGS9, FANCE, RPL19, TUBG1, SRSF9, TAS2R13, KAT2A, MOGAT2, GFAP, SULT1B1, NEUROG2, MYH11, PTPRO, JPH2, PAX7, CDC14A, PDE6D, LILRA1, KRT85,
IL3, CD84, SMPX, CHRM5, SEMA4G, MTMR10, GSDMB, ALOX12B, ABCB1, VEZT, MAGEB2, CLN6, RFX5, MTARC2
